Organism: Homo sapiens
Source: miEAA, miRPathDB GO Cellular component mature

microRNAs (5):
- hsa-miR-100-5p
- hsa-miR-1322
- hsa-miR-222-3p
- hsa-miR-4271
- hsa-miR-615-3p

microRNA set: ATPase complex
